Gene list: SNTG2-AS1
Species: Homo sapiens
Database: Enrichr library lncHUB lncRNA Co-Expression
Set type: genes whose expression correlates most with the named gene across public RNA-seq samples
Resource: https://amp.pharm.mssm.edu/lnchub/

Genes (100):
EIF2B4, NANS, RWDD2A, TTC6, H2AC19, ZNF613, SGSM3, FAAH, TRPV6, SPZ1, SYTL1, C1QTNF9B, CHRM1, STEAP1, PRAC1, TREX1, SLC45A3, FAM3B, CAMKK2, SIM2, ANKRD37, PIGH, BANK1, FMC1, TMPRSS2,
TMEM134, HEBP2, MRPL41, PAOX, NUDT8, NPDC1, IL18BP, KRT9, SYCE1L, CERS4, MTARC1, TMEM256, LRRC26, HOXB13, SMCO4, PICK1, RABEP2, NEUROG1, OR52A1, ADPRM, YBEY, ANO7, GUCY2D, TECPR1, H2AC18,
NLRP8, NME3, NME4, H2AC8, TRIM36, CHRNA2, GLB1L2, DHRS7, HMG20B, ADRB1, ZNF350, ACAD8, SMS, TMSB15A, H2AJ, PNPLA7, NMRAL1, EIF4EBP3, PRAC2, KLK3, SNTG2, CAMK1, EME2, C1QTNF9, STEAP2,
EDF1, SPDEF, KLK4, TRPM4, MESP1, CPLX3, THYN1, YIPF1, PCNX4, RFPL2, TBPL1, C19orf48P, SLC2A12, NSMCE1, TRPT1, PDE9A, NKX3-1, LENG9, TMEM210, CPNE4, CREB3L4, PNKP, FBXL8, LMAN1L, ZP1
